Organism: Mus musculus
Source: Alliance of Genome Resources disease annotations
Evidence codes: IEA electronic annotation

Associated genes (1):
- Adcy6 (adenylate cyclase 6): implicated via orthology, IEA based on ADCY6 (Hsa)

Disease: lethal congenital contracture syndrome 8
A lethal congenital contracture syndrome characterized by congenital distal joint contractures, reduced fetal movements, and severe motor paralysis leading to death early in the neonatal period that has material basis in homozygous or compound heterozygous mutation in the ADCY6 gene on chromosome 12q13.
Identifier: DOID:0061264
Synonyms: ADCY6-RELATED CONDITION; LCCS8
Parent terms: is a lethal congenital contracture syndrome
